Organism: Mus musculus
Source: Alliance of Genome Resources curated wild-type expression
Aspect: anatomical structure

Genes expressed here (1):
- Enpp2 (ectonucleotide pyrophosphatase/phosphodiesterase 2): (TS13, western) PMID:19808661

Structure: exocoelomic cavity fluid
Identifier: EMAPA:38238
Parent terms: is a body fluid or substance; part of exocoelomic cavity
